Gene set: neoplasm by anatomical site
Species: Homo sapiens
Database: Harmonizome dataset GWASdb SNP-Phenotype Associations
Description: Neoplasm categorized according to the anatomical site of origin of the neoplasm. (Human Phenotype Ontology, HP_0011793)
Link: http://jjwanglab.org/gwasdb/gwasdb2/gwasdb2/go_trait/HP:0011793
Set type: phenotype
Association: gene-phenotype associations by manual GWAS curation
Measurement: genetic association by data aggregation from genome-wide association and other genetic association studies

Genes (1636):
APOE, FGFR2, ACKR1, XKR6, TERT, CHRNA3, GGT1, TOMM40, LPA, ALDH2, ADH1B, KITLG, HYKK, LDLR, ARID5B, CLPTM1L, HLA-DPA1, SMAD7, LUC7L, PLCE1, DNAH11, SLC22A12, NRXN2, HLA-DPB1, IKZF1,
HLA-DQA1, IRF4, CCND3, SLC2A9, BAK1, PTPRD, TMPRSS6, CACNA2D3, ABO, DAB1, ITPR2, RPL22L1, RYR2, CDKN2B-AS1, SRGAP1, DLG2, TSBP1, SLCO1B1, LNPEP, DCC, IPO8, G6PD, GPX2, PTPRJ, CDH13,
SP140, BTNL2, CACNA1C, CASC15, PSCA, TP63, CNTNAP2, ELMO1, DMRT1, SH2B3, ZNF365, LRFN2, HNF1B, MAGI1, ERBB4, EGFR, ACOXL, TACC3, ASTN2, MC1R, MALRD1, GLIS3, FRMD4A, RBFOX1, EMBP1,
ATXN1, MLLT10, FOXP1, NXPH1, BARD1, NRG3, TIPARP, MAD1L1, APP, COL13A1, ESRRG, TRAPPC9, ABCC1, GRIK1, KIF16B, HLA-DQB2, SOX5, ERC2, CNTN5, MACROD2, KIAA1217, GPATCH4, ADH7, CALCR, SGCD,
THADA, TNPO3, AIG1, FGF12, TMEM132D, SLC51A, USP10, APBA2, RELN, SHLD1, CTIF, LIPC, SBF2, CLPB, AOX2P, KAT2B, ADARB2, WHRN, BMPR1B, HECTD4, ZFAND4, LINC00189, DEUP1, RCL1, HFE,
SMAD6, ARHGEF10, PRKN, NTM, FARP1, PCDH9, CADM2, DOCK1, KLHL32, CPS1, PKHD1, LSP1, RPS6KA2, SLC4A7, CHEK2, SMC1B, SCARB1, KCTD10, PDE4D, OGFRL1, PAQR5, FRMD8, MARCHF1, SCUBE1, ANKS1B,
SMG7, C2, PCSK6, CLIC5, MYNN, TGM5, MTHFR, DGKI, IQSEC3, WWOX, LINC01621, FRMD5, SUPT3H, MLPH, NKAIN3, TOX, SASH1, MAN1B1, PARD3B, MAP2, MDGA2, ARFGEF1, GALNT1, SPMIP2, SHROOM3,
LOC146513, PRKAA1, AGBL1, MSMB, ZMYND15, SNAPC4, BRAP, WDR72, CFAP61, TTYH1, GALNTL6, LOC100507195, ITGB2, KCNJ3, FAM13A, CCDC174, LAMA2, LDB2, FHIT, ASPA, IRAK3, ALKBH6, ARHGAP15, TNFRSF13B, CHST11,
ANKFN1, TPK1, NRXN3, CHD9, ADAMTSL3, PXDNL, ZNF385D, CYP2C8, CADM1, PSMD3, PCDH15, CLIP3, ST8SIA6, USP45, CDK10, PAX2, HMGCR, CETP, SLX9, CCDC170, LHPP, ALPK3, GRIN2B, SDHAF3, PTPRO,
GPA33, PRR16, AIFM2, SP100, ABCG2, LPP, MEMO1, BABAM1, GTSF1, RNF168, DCLK1, LINC00540, ARMC8, DPH6, SLC24A3, RBMS3, SRD5A3, MRPL23, ITPR1, RUNX1, SEZ6L, EIF3E, C6orf89, ASS1, FBLN1,
TFEC, NGEF, ITGA6, PPA2, RAD51B, TBC1D22A, APOM, MACROD1, LIMCH1, GBA3, DOP1A, KIF13B, GNAI1, NUDT3, PITPNM3, DOCK5, CDH23, TMEM222, ALPL, CEP128, SCHIP1, SORCS1, AKNAD1, SERPINB11, HS3ST4,
GARIN1B, LOC339862, UMODL1, ABCC11, GRID1, LINC00578, MED4, SLC8A1, GABRB1, AADACL3, APOC1, NBEA, ARID1A, ATP6V1E1, LOC728755, LUZP2, UBE2W, IQCJ, KCNB1, ELOVL6, GOLGB1, INSC, DIRC3, LOXHD1, SLIT3,
PRKAG2, MROH2A, RAI1, SLC9A9, MTUS1, ADGRB3, POLR1HASP, THRB, ONECUT2, TMEM165, LYN, SAMD3, FAM111B, PDZRN3, MICOS10-NBL1, DCAF4, FAM163A, NUP160, SPTBN1, LRP5L, KMO, SCN3A, CSPP1, MAN2B2, PADI3,
CFAP299, SLIT1, CD38, FGF6, ENTREP2, PELP1, SNAP25, OSBPL1A, ABCC5, FRMD6, SGK1, SNCA, SEMA3E, CLOCK, TRMT9B, NR5A2, ENTPD3, DTNB, ABCG8, PNPLA3, GP1BA, SLC14A2, NRG1, RTEL1, CDKAL1,
MARCHF8, TAFA5, PADI6, PDCL2, LRP1B, HSP90AA6P, CEBPE, CACHD1, CHD2, NBAS, APAF1, IKBIP, COL18A1, GCKR, PTPRM, ABCA8, VTI1A, ZFYVE1, SLC2A5, MSH5, POU2AF3, HSD17B12, TCF3, PVT1, TYR,
GPLD1, ABI3BP, CSMD1, MCTP1, ZMIZ1, CPM, THPO, WNK1, HELQ, ACAD10, GEN1, TMEM258, NDUFA13, RBFOX3, PEX6, GALNT18, ITGA4, HEATR3, TP53, FTO, GNB1L, KIF26B, SLC52A3, FAS, TTK,
JAK2, SLF2, FAM20A, IREB2, CDYL2, ERAP1, ADH1C, XPO7, ELL, TOX3, ATF7IP, DSCAM, CELSR1, TIMM23, LMO1, SPRED2, PHLDB1, PDE3A, HCG18, CNTN4, ABCC4, JAZF1, MRTFA, IFNLR1, NOTCH4,
MECOM, ANKLE1, LRP2, MAGI2, RBM39, PRRC2A, TNRC6B, CHRNB4, KIF1B, KCNIP1, MTUS2, CHN2, ALG14, UBASH3B, INTS9, SPAG16, FBXO11, GPR149, GRM7, SNTG1, PSORS1C1, LRMDA, BNC2, MRPS17, DOCK7,
FARP2, PIEZO2, PLPP3, SLC22A3, NEGR1, HBA1, DENND4A, HDAC4, TMEM79, CTNNA2, PLD5, MTMR3, SYK, FMN2, PRKD2, RHPN2, ZNF607, COL25A1, CLSTN2, LNX1, CCSER1, IRF8, SAMM50, CAMTA1, CARD8,
KIAA1328, SMG6, EEF1D, CDH4, RARS1, APOBEC3B, FAT4, UBE2L3, CDH1, MCM3AP, PPM1E, TCF19, BCAT2, SEMA5A, NELL1, NMRAL1, BARX1, IL1RAP, LILRB4, ITPR3, PRKG1, TRAF5, NKAIN2, ARHGAP35, CRTC1,
CTNND2, JAKMIP3, GALNT13, NAA25, ADAM29, CDK6, ARHGDIB, NDUFV3, PDE1A, ROBO1, BPTF, PIP4K2A, LIN28B, CBX7, PDE11A, AKAP13, RNF146, RPS11, ZC3HAV1, PIGU, SHISA9, FOXE1, PLOD3, PRKCE, ERGIC1,
TYMP, TRMT2A, TSPAN15, GPR161, IL7R, DDC, CCDC162P, ADCY2, LINGO2, GALNT10, PLA2G4C, TMEM128, XBP1, PDLIM5, CALHM2, PDCD11, PALS1, SH2D4B, CDKN2B, PYGM, ERCC3, RAB23, LOC339975, PEX14, MAP1LC3B2,
COL1A1, METTL2A, SPINT1, DELEC1, BSG, DERA, SSR1, SLC26A3, GEMIN4, TLCD3A, BBS2, CHRM2, PLK3, RNF144B, DNAH6, CASZ1, PDZD2, RSU1, CERS5, GARIN2, GATAD2A, AGBL4, SDK1, RGS7, EBF1,
GATA3, CDK8, ABCC6, TFR2, SKAP1, SMAD3, KHDRBS2, CDCA7L, MAP4K4, EBI3, USH2A, SUSD5, SLC6A3, PPFIBP1, POLR1H, UCK2, PRICKLE1, NOL8, ADH4, EEFSEC, KIAA1671, HLA-DQB1, DGKB, MTAP, HAGLR,
CAPSL, BAG6, FGD5, DSE, P3H2, TOGARAM1, RASGRF2, ST6GAL1, CDH12, TMEM156, FCRL6, RNF43, SGMS1, VIT, RHD, CLCN6, LRRC31, CCDC88C, ITGAM, BAZ1B, SECTM1, TMEM248, ZBTB7C, MYLK, ZNF652,
SCFD2, CENPP, ZNF407, EIF2B3, PTPDC1, GTF2H1, KCNQ1, CLRN2, ABCF1, DEPDC5, WHR1, ADGRA3, MBNL1, CFB, EIF2S1, PELI2, DCT, ZNF230, MUC1, RABEP1, BCAS3, CFAP43, DENND4B, C1orf115, PTPRS,
ADCY10, BACH1, PAX9, STXBP4, PTPRK, PTCH2, CACNB4, TMEM87A, MMP26, BRD1, TNIK, LHFPL6, CLINT1, ROBO2, EHBP1, NMRAL2P, MICAL3, AP1S3, CLASP2, ARHGEF3, CENPQ, OSBPL5, RERG, GATAD2B, MIS18BP1,
ZFPM2, MICA, ECM2, ITGA9, SLC39A1, ABCA1, AKAP7, PREX2, PES1, PSORS1C2, SLX4, ODF2L, DLGAP1, SLC25A24, NAV2, ABCC2, PRKCB, NAALADL2, BRIP1, VRK3, DMPK, ALDH7A1, GALP, BRCA1, MRPL47,
RAB5C, GNA12, PSD3, ROR1, TMEM183A, SPIDR, SCLT1, SEZ6, MYO3B, ERN2, LINC00687, CADPS, RANBP1, RAD21, NCAPH2, PPP1R18, ACTA2, PRCP, GABBR1, EPO, MMP25, TGFBR2, RIN3, LINC00336, MDM4,
SYNPR, POC1B, INTS2, DGKH, USP13, UROS, POLR1A, RNF39, POU2AF2, CCHCR1, VWA3B, FADS1, BCL2, PLCXD2, IQGAP2, THSD4, ARHGEF19, FMN1, SOX6, BET1L, CFTR, KSR2, DNAH17, UGT1A10, PBX2,
TCN2, RFWD3, CTSH, HLA-DRA, TRAFD1, SLC7A8, RAB31, PLCB1, ADGRL2, STAM2, OCA2, LRRC4C, RGS6, MEOX2, CCDC63, DCTN5, KCNE4, ATXN2L, SMYD3, AK5, TTC21A, TTC7A, ASIC2, ABHD8, VASP,
RPTOR, CPEB1, HCG9, COL5A3, GJA3, ST6GALNAC3, SLC39A11, HS6ST3, LOC400794, PTPN2, SEMA5B, PIGF, ENTPD1, SPRYD4, PACSIN2, C1orf21, TMC1, CAMKMT, FBLN5, SLC22A17, TCF7L2, HACE1, FBN1, KCNMB2, MMP16,
SLC44A5, SMARCAD1, ASCC2, GPANK1, NSF, CWF19L1, CRHR1, P4HA3, ARHGEF5, TMEM129, ZNF207, SLC14A1, CCND1, PARD3, HCN1, FAM234A, OPRD1, STAT4, GAK, APBB1IP, MAP3K5, GRIA4, ARHGEF15, ABHD16A, EIF2AK1,
VARS2, SKIC2, SMG1, MUCL3, CTBP2, HERC2, NPAS3, LEPR, SEC16A, ATG10, TSPAN11, ULK4, CENPE, LAMA5, SREBF2, SLC6A17, EFCAB11, ZFP91, CMAHP, GRID2, NTNG1, PLEKHM1, EIPR1, TEX14, ADAMTS17,
RIT2, EYS, RGS5, KIF24, DAB2, LEF1, POLD3, LDLRAD4, ATP8B1, SURF4, TBXAS1, HSPA1B, MYO1D, PCDH7, POLR1D, IGFLR1, SLCO3A1, SMARCB1, CHMP4C, PLGRKT, IGF1R, AMPH, CHRNA5, PBX1, DPF3,
DOCK9, DOCK2, USP34, HCG23, LGR4, CDH8, UTRN, FAM178B, KIRREL3, IL33R, CCDC3, ATE1, PAG1, ABCC3, SNX29, LMTK2, NHS, MICAL2, CA10, USHBP1, OSBPL3, LY6G6C, APTX, GUCY1A2, LOC100287329,
NR2F6, NANP, PLA2G4A, CEP350, TAMM41, RANGAP1, ESR1, TLL1, CARMIL1, ABLIM1, ACAP1, PLA2G6, LRRC34, MMP14, HORMAD2, EPAS1, TNFRSF19, ZBTB20, HECW1, UBAP2L, P2RY2, MRPL52, TIAM1, BACH2, ZNF804B,
ZFP57, TAPBPL, RCHY1, VWDE, CASP8, EMID1, KCNIP4, DMD, CD80, TTC7B, QRSL1, ACTN4, GRB10, HELZ2, PYY, ZC3H3, GSTM3, USF1, KDM1A, COL5A1, MAP3K21, LRRC69, COL11A2, SLC25A21, KCNQ2,
NTN1, GPC5, HDAC9, EHD4, CSNK1A1, MEI1, ODAD2, NFIA, PCNP, BAZ1A, ADARB1, BCR, TRPM1, JARID2, TTC3, TMCC1, CAMK4, PYGL, MED13, C11orf21, PLEKHG4B, RUNX2, CACNA1A, CAMKK1, EEF1G,
GRM4, FLOT1, LRRIQ4, SHANK2, ANKAR, ATP10B, CEMIP, SIM1, ZNF559, ZFYVE19, RIC1, SYT17, TPM4, NFKBIL1, HPGDS, IL13, RALY, MGMT, LGR6, FCRL5, SAXO5, ETV6, CPNE5, PODXL, NOC3L,
IQCB1, USP6NL, ZAN, PTPRG, CPEB4, YIPF7, EML6, KCNMA1, DDX60L, EXT1, ACLY, NCAPD2, NEBL, SLC9C2, TRIM31, MAP3K7CL, SPRYD7, GRIN2A, LIN52, UQCC5, ATF6, QPCT, MTCL1, NLGN1, THSD7A,
CMBL, LARGE1, UNC5C, VWA7, SPTLC2, KDM4D, MIR99AHG, PITX1, DCLRE1B, ZEB2, CDKN2A, XXYLT1, CALD1, PRPF6, ARHGAP26, TNXB, FYN, TAX1BP1, CALN1, C6orf15, MTSS1, UBE2E2, HEG1, SRRM4, KHNYN,
N4BP2, PATJ, PPARA, ADAMTS9, TYW1, UST, SEMA3C, CHST9, IL17F, SLC25A44, FBXW8, PTPRT, NID1, PRH1-PRR4, RECQL, FAT3, NDUFAF2, GFRA1, PLXDC2, LOC100129636, EMC8, PAK5, LOC100287010, TET2, SLC39A6,
SPOCK1, RNF32, ABAT, DOCK10, SLC25A16, VWF, RSPO2, AOX1, SPG7, TSEN2, KCNK10, KLF12, DNHD1, AMPD3, ABHD12, EMILIN2, LRGUK, PRDM14, BRCA2, MYO10, CREB5, FAM107B, CNPY4, UTP18, OLA1,
CEP89, IGSF21, DSCAML1, CCND2, PKHD1L1, SLC35A3, SLC38A9, DRD2, RASGRP3, SEC31A, CHST3, GPC6, MEIOB, EIF4E2, COL24A1, KLHL23, PRKCA, PPIL3, LY6G6E, SIAH2, LAMC1, PRKD1, DDA1, TARBP1, PCSK9,
KALRN, BBS12, NFATC2, C21orf91-OT1, STYXL1, RNASET2, FLYWCH1, LOC100507065, GREM1, MB21D2, ANO8, ANO3, OR12D3, FOXN3, BMP5, ERC1, DBT, GALNT17, KCTD16, PEBP4, TTC29, PM20D2, ITSN1, HSPBAP1, CDH17,
GALNT5, WDR35, EEF1AKMT3, CRIM1, CENATAC, OPCML, FCGBP, FGF13, TMEM132C, SAXO1, MTMR6, FRYL, FKBP1A, RPA2, MCC, HIVEP3, ZNF117, MT1A, FADS2, RORA, MYB, ARHGAP10, KANK1, ZMAT4, PTPN1,
CLN3, SLC17A3, DNAAF9, MAPK4, TTI2, ADTRP, TFDP1, SLC7A7, TRIM10, LINC00536, PPT2, TNIP3, BICD1, CDC42BPB, ZNF767P, GABARAPL2, TESK2, CRTAM, MICB, ABHD10, IKZF3, RSRC1, RYR3, FGF14, ZNF148,
ANKRD44, ALDH1A2, PRKAA2, GRIA1, TBX3, TFRC, RMST, GYS2, PLVAP, MAST4, SH2D3A, MAP3K1, AGAP1, SPTA1, CYP19A1, POU5F1, EHD3, ADAMTS6, CMKLR1, MYO9B, ZFAND5, HDLBP, SGF29, SP4, CPZ,
TEX41, FAM167A, XPO4, CGGBP1, BCL9, PLXNC1, DIO1, ST6GAL2, ALDH9A1, FER1L4, RHOQ, DDX4, TRERF1, ALDH1L2, TANC1, SCLY, TNNT3, CUBN, TRA2A, CACNG2, IL18R1, MYRF, CLDN11, SHROOM4, CDKL1,
ACOT11, MED24, TBL2, TRPC4, MSH3, PGBD1, CEP83, LOC284837, PCDH11X, ABCC8, ERCC2, LCOR, HSPA12A, TYMS, C4orf33, CELSR2, MTX1, FEN1, MTX3, SOCS5, CACNA2D1, DAPK1, RFX8, PRKACB, ALOX5AP,
SEZ6L2, SLC6A6, PRB2, SSBP2, ZBTB25, SLCO1A2, KLB, ZNRF3, ADAMTS7, MRPL14, DIP2B, TRIM46, SULT1A1, STXBP5, SAR1A, NDUFAB1, ATG2B, MCM8, ATF1, TMEM163, EXOSC7, LINC00299, GIPC2, VAV1, TEP1,
POSTN, USP18, STK39, SEC63, ADD2, UEVLD, JAZF1-AS1, SORCS2, GRXCR1, AKAP9, UBASH3A, GTPBP3, NCOA3, NTMT2, ME3, ZNF670, CTDSPL, ANKRD11, POLQ, WASF2, LOC643623, ZNF462, CTH, SLC12A2, PLEKHA8,
TSPAN10, CDK14, AXDND1, SLFN5, VLDLR, M6PR, PHC1, LOC100132891, MAP2K4, C1QTNF3-AMACR, EML1, SPNS1, FHOD3, MIR205HG, OSTF1, BBX, BAALC, MXI1, PLCG2, ADAMTS16, TPH2, NMNAT1, DCBLD1, MCF2L, HAPLN1,
APOBEC3H, DDX1, TLE2, CDH2, LOC646762, FCRLB, WDR41, ADH1A, FGD6, THOC5, LOC100507616, CLYBL, PDCD6, TRPM3, UBR1, KCNN3, CD69, NUP210, SLC7A14, LRRC23, PIGN, INVS, ILF2, RNF149, SLC44A4,
PHF2P1, SYNJ2, SPARCL1, ZNF333, BCAT1, CALCOCO2, LOC100507424, ZNF254, KDELR3, FKBP11, CHD6, AFAP1, HSF2BP, LOC284294, CEP72, DCPS, AHI1-DT, KAZN, IL31RA, HMGXB3, DNAH7, ERVV-2, SDCCAG8, UBA6, TMF1,
RNF14, SLC45A1, CD53, PRSS55, LIPG, CRACR2A, ARMC9, CEP85L, PDE4B, ARHGEF10L, TSGA10, CFAP58, RALYL, LINC00303, UFSP2, LOC100133286, EGFL8, CTNNAL1, NMT2, EAF2, ABCA12, ENPEP, ABHD6, ECPAS, BCL2L12,
LPIN2, ANKS1A, LOC100506172, EYA2, EPB41L2, TAP2, TFDP2, CYP4F8, ELP1, TMEM44, RUFY4, BCAR1, ZKSCAN1, PDE1B, SMTN, OSMR, PHACTR2, NCOA2, KIAA0825, CAST, PRPF18, PRDM15, LMBRD2, FREM2, TNKS,
ZNF577, THSD7B, LAMA1, DLST, GNAI2, NUAK2, CTSS, CIITA, SPATA22, SORBS1, NWD2, SYT6, ADAM12, MAML2, NPFFR1, MCPH1, TASOR2, DCP1B, GPSM3, TBC1D10A, TMC3, EPS8L2, GNPTAB, HNF1A, GSDMB,
ITIH1, CDC123, HLA-DQA2, RAB2A, C8orf34, NALCN, NDUFA3, SLC35D2, S100B, CPSF2, ABTB2, LTA4H, KLRG1, PUS10, CNDP2, SVBP, SND1, FER1L5, SGPP2, XDH, CYRIB, CHTOP, C6orf47, FRMD3, SEC61A2,
CXCR2, ARMS2, AHRR, HIKESHI, RLF, BRWD1, CRCP, C5, RASAL1, MORC3, RGS3, RAD51, CASR, CIT, ADH6, SH3PXD2B, CD163L1, RBM6, ERO1B, DIAPH3, LOC645177, CCDC117, BLK, GNG12, MCM5,
NCR3, PEAK1, CPED1, DENND11, TTC23, TBCA, GRIK2, ABR, CLIP2, AGA, RAD1, PLEKHA4, ITGA2, FAM53A, PIP5K1B, XAB2, TRMT10C, RAB17, P2RX7, TCP11L1, SMTNL2, ASB3, SLC7A2, HSP90B1, IL1RN,
ALDH3A2, MPP7, LY86-AS1, TSC22D2, BDNF-AS, PPP2R2B, TAF1B, CACNB2, FAM151A, BAIAP2, ANKIB1, DPP8, FOXRED1, STIM2, DDX39B, TTLL5, PPA1, FRRS1L, ADAMTS2, TAFA1, SGCG, ZNF501, ZNF10, PPCDC, SLC39A10,
NR3C2, AKAP6, FNDC3B, NEDD4L, FRY, GFM1, SNAP47, CTU2, LOC100507462, YES1, TAB2, BFSP1, CHODL, JMJD4, SLC22A23, MANBA, NR2C2, BBOX1, PCNX1, UBAC2, RALB, PAK6, ANGPT4, HPSE2, CHST14,
KCNE1, VIRMA, TBL1XR1, SLC71A1, CWC15, BIN2, TDRD9, LOC441601, DRD1, TMTC4, EDAR, ARHGAP24, ETV1, EGFLAM, NMNAT2, SNF8, SLC13A5, TRMT13, STN1, DAG1, SYNJ2BP, CDA, MYH9, C6orf52, WDR64,
SPHKAP, SLC2A7, FYB2, LOC100130458, SLC17A1, MME, MUTYH, STK4, CELA1, DDX18, SRD5A2
